Organism: Homo sapiens
Source: Enrichr library Cancer Cell Line Encyclopedia
Set type: genes highly expressed in a cancer cell line relative to other lines
Resource: https://portals.broadinstitute.org/ccle/home

Genes (189):
CEACAM5, GUCA2A, ERICH4, KLK1, OR2J3, USH1C, ABCC6, MUC2, MINK1, KLK4, PIGR, FUT3, AOAH, ELAPOR1, EPHA10, SLC52A3, HUNK, EN2, LMX1B, SLC39A5, MEFV, ST6GALNAC1, NR1I2, SLC5A1, CDX1,
ATP10B, FCGBP, TMEM176A, GPR35, FUT6, SEMA4G, ATP6V1C2, NAT2, IHH, SPMIP10, ATP2C2, TFF3, SI, OLFM4, GPA33, REG4, CASC2, DCST2, ANXA13, SLC44A4, TRABD2A, DPEP1, LGALS4, MUC13, LOC100132234,
PCK1, SPINK1, TMEM171, NXPE4, UBXN10, CLN3, ABO, HAAO, C2orf72, PPP1R14D, KIF12, C9orf152, BTNL8, MUC17, DAB2IP, FIBCD1, PPP1R1B, APOBEC1, ANKRD40CL, IL22RA1, TMPRSS2, GSDMB, PFKFB2, LOC100505933, MYO15B,
LOC113230, DEGS2, LINC01558, NOXO1, LOC100507108, ESRRB, ERICH6, GUCY2C, HEPH, CFTR, SLC26A3, VIL1, CLDN15, CES2, LOC100128139, LRRC19, SOWAHA, DMBT1, FAAH, PTPRO, SLC22A8, PRAP1, MYO7B, FABP1, FOXA3,
CDHR1, RSPH1, LOC100289255, SAXO5, HSD11B2, ALDH1B1, ZMYND15, NXPE1, LOC100506373, PRAC1, RASL11A, HMGCS2, RBBP8NL, SMTNL2, CLCN2, CLRN3, SACK1E, ERN2, OTC, ALDOB, PRAC2, CHP2, HOXB13, TLDC2, CYP2W1,
CAPN9, FLJ32154, AGR3, FUT2, MOGAT3, PHGR1, KCNQ1, KRT20, GPR15LG, CALML4, CHST5, LOC100506380, ANKS4B, MUC12, GALNT8, FAM131B, LY6G6D, CDH17, LOC100505828, HNF4A, KLK15, XK, TMEM176B, AOC1, MUC3A,
SPINK4, ASCL2, NOX1, BCL2L15, GGT6, PLA2G2A, LRATD1, MYO1A, EPS8L3, BCL2L14, LRRC31, LOC100128893, POF1B, SMOC2, GPD1, SPMIP6, TRPM5, FAM3D, VSNL1, CAPN5, CBLN1, TYRO3P, CHDH, TM4SF5, MOGAT2,
TPPP, MLXIPL, ATOH1, SEMG1, FLJ32063, KHK, LOC100506591, LOC100507560, CDX2, MEP1A, RNASE1, SLC13A2, CDHR5, ANO9

Gene set: SNU283 LARGE INTESTINE
